RGS6 (Homo sapiens): relations recorded in MSigDB transcription factor motif sets

RGS6 has its expression controlled by AHR; ATF2; EN1; FOXJ2; JUN; MEIS1; MTF1; NFIL3; POU3F2; REPIN1; RFX1; RORA; TCF3.